Organism: Homo sapiens
Source: Enrichr library Achilles fitness
Set type: genes whose shRNA knockdown changes the fitness of a cancer cell line more than in other lines
Resource: http://www.broadinstitute.org/achilles

Fitness increased (153):
ABCD2, ABHD10, ACTN4, ADAMTS1, ADAMTS18, AHCYL1, ANK1, ANOS1, AQP3, ARHGDIG, ARL13B, ATP10A, ATP2C1, ATP5MC3, ATP6V0A1, ATP6V1C2, BAZ2B, BCAT1, BTG2, CACNA2D3, CAP1, CCNJ, CDC14C, CDC42, CETN3,
CRYBB2, CSF1, CYP27C1, CYP2C9, DGKH, ELAVL2, ENPP2, ERF, ERI1, ETNK1, EXOC2, FASN, FGD5, FN3K, GALNTL5, GLP2R, GLYR1, GNAI2, GPS1, GTPBP4, GUCY1A2, GVINP1, HELLS, HIF1A, HLA-DRB5,
HMMR, HNF1A, IGF2BP1, IGF2R, INHBA, IRAG2, ITGA2B, ITGA6, KCNJ2, KIF5A, KLK1, KMT2A, KRT19, KRT24, KRTAP5-2, LPAR4, LRP12, LY75, LYRM2, MAN2B2, MAP2K3, MBD1, MED20, MRM3, MVD,
NDUFB9, NELL1, NME1-NME2, NPTN, NR6A1, NSRP1, NT5C1B-RDH14, NUCKS1, OR51F2, OR56B1, OTUB2, OTUD7B, OXCT1, PCDHA13, PCDHB4, PDGFRA, PEX1, PIN1P1, PIR-FIGF, PLXNA4, PON2, PRDX3, PREPL, RAB35, RAB40B,
RAB5B, RALBP1, RASA2, RASAL1, RNF144A, RNF34, RPAP1, RUVBL1, SEC23A, SERPINA12, SERPINB2, SFTPB, SLC16A5, SLC22A13, SLC25A12, SLC25A27, SLC37A1, SLC39A13, SLC5A11, SLIT2, SOS1, SRGAP3, SSX1, SSX2, SSX2B,
SSX6P, SSX8P, STRN, SUCLG2, SULT4A1, TAS2R14, TGFB1, TIAM1, TLE1, TMEM130, TNPO3, TP53, TPM2, TRAF4, TRHR, TRIM33, TRIM36, TSPOAP1, TUFT1, TWF1, TXNDC8, U2SURP, UBAP1, UNKL, WNK1,
WNT2B, ZNF57, ZNF573

Fitness decreased (104):
ZFR, ZC3H18, ZNF333, CDK13, HNF1B, DDX46, CCNI, ACACB, RDH10, ABCB7, SNRPD1, SNAPC4, RAB11FIP5, WFDC12, PLEKHA5, H2AC13, ZNF579, ZNF787, PTPN11, RAB22A, UQCRQ, NFKBIB, FABP1, AKAP14, CASP8,
ZNF576, OTX2, CLK3, WDR83, LIPM, TNS3, MRRF, H2AB1, FUS, COPE, CDK4, NOD2, UTP4, FPR3, NDUFB7, TOX2, IGFBP5, SRPRB, SMARCA4, USP5, RNF181, EIF3G, MUL1, GPR135, GNPAT,
TRPM6, KHSRP, IL7R, KRR1, WFDC5, PTPN7, AVIL, PDSS1, TARDBP, CYC1, LOC731605, OR10S1, GRM5, GLIS1, ZNF282, PHACTR3, WWOX, EZH2, TNFSF14, ZFP36L2, BCLAF1, GK2, SRRT, MDM4, ARID1B,
GPR83, KAT8, DHX30, HDGFL3, MRPL38, GBA1, PLK4, SRSF3, TAS1R1, PSMC2, PIK3CA, H1-7, RPP40, AGA, CENPF, GADD45G, PLK3, LEO1, EGLN1, ATOH7, DDX31, EIF2B3, PCDHGA2, PAX8, H2AB3,
CTNNBL1, KRT85, PRSS2, ZIM2

Set: IGROV1-ovary
